hsa-miR-1249
Homo sapiens, Harmonizome dataset TargetScan Predicted Nonconserved microRNA Targets

microRNA 1249. microRNAs (miRNAs) are short (20-24 nt) non-coding RNAs that are involved in post-transcriptional regulation of gene expression in multicellular organisms by affecting both the stability and translation of mRNAs. miRNAs are transcribed by RNA polymerase II as part of capped and polyadenylated primary transcripts (pri-miRNAs) that can be either protein-coding or non-coding. The primary transcript is cleaved by the Drosha ribonuclease III enzyme to produce an approximately 70-nt stem-loop precursor miRNA (pre-miRNA), which is further cleaved by the cytoplasmic Dicer ribonuclease to generate the mature miRNA and antisense miRNA star (miRNA*) products. The mature miRNA is incorporated into a RNA-induced silencing complex (RISC), which recognizes target mRNAs through imperfect base pairing with the miRNA and most commonly results in translational inhibition or destabilization of the target mRNA. The RefSeq represents the predicted microRNA stem-loop. [provided by RefSeq, Sep 2009] (NCBI Entrez Gene Database, 100302149)

Link: http://www.targetscan.org/cgi-bin/targetscan/vert_70/targetscan.cgi?mirg=hsa-miR-1249
Set type: microRNA
Association: target gene-microRNA associations predicted using nonconserved miRNA seed sequences
Measurement: association by computational motif search

Genes (79):
GRB14 NHEJ1 ADGRG2 RGN IMPG1 TBPL2 ATG9A IQSEC1 TATDN2 ASCL4 RGS6 TMEM215 PHC2 TMEM132E-DT PLAAT5 ATG4C SOX9 RAX RNF149 TOP1 PRR15L P2RX6 SULF2 LOC100130705 ETV5
FOXN4 FZR1 IGSF3 NRARP VWA1 BAIAP2 TANGO2 CBLN1 ING5 MSC PHTF2 NPY1R ANKRD33B SLC29A3 ING3 RER1 DGAT1 NKD1 FGFBP3 FBRSL1 PGM3 ADAM12 PAQR4 EPHB4 MARCHF3
B3GNT7 TMEM44 KCNJ13 SERTAD4 SGK2 MTNAP1 TRIOBP TFEC LIPA MOB1B OGFOD3 SPIB UBALD2 IL18R1 PHLDA1 NT5DC3 TMEM150C SEMA3A AKAP8 POLR3E GLT1D1 CCDC141 TCFL5 KCNJ3 OSBPL7
LRRC66 HNRNPK VPS53 TDRKH
